# MYOZ3

Organism: Homo sapiens
Source: miEAA, NPInter mature

microRNAs (5):
- hsa-miR-1207-3p
- hsa-miR-1825
- hsa-miR-2278
- hsa-miR-3136-5p
- hsa-miR-498-5p
